# negative regulation of transport (GO:0051051)

Organism: Mus musculus
Source: miEAA, GO Annotations indirect mature

microRNAs (1):
mmu-miR-324-3p
